NCIH1355
Homo sapiens, Harmonizome dataset DepMap CRISPR Gene Dependency

Lung Adenocarcinoma cell line (Cancer Dependency Map)

Link: https://depmap.org/portal/cell_line/ACH-000666
Set type: cell line
Association: gene-cell line associations by sensitivity of cell line to gene knockdown
Measurement: relative cell proliferation

Genes (1115):
LRRC72 PIP5K1B ICA1L ATP8B4 ATXN3L CCDC39 LIPN CEP83 ARMH2 TXLNB ZNF45 IL2RA PALS1 CLIP4 SPATA18 MAEL DNAAF6 WFDC11 CMC2 DPP4 KLHL7 CATSPERE PI3 UGT1A10 EPB41L4B
TASL ZSCAN4 C6orf163 MAP2K4 C1S ATP13A3 TAAR2 ECHDC1 KCTD18 ZNF560 PATE4 TAAR1 RDH11 IFNA8 CT83 GRAMD2B CCDC63 CLXN RNF34 PCDHGB1 KDM4C NALF2 RIPOR2 ZNF844 GLT1D1
STAT4 CCL16 IFI16 FXYD4 RRH ZFP62 RDH14 EHD3 IFNGR2 PTAFR ODAPH MTMR10 GPR22 ANXA1 FABP2 ORMDL2 PRKCA LPAR6 ZNF426 SCEL GPCPD1 PHF10 CER1 PRKAG2 KLRC1
CUEDC1 ADNP2 NXPE2 FKBP5 MITD1 CD47 ENPP5 PADI2 CFAP47 AP5S1 GCA SLC49A4 FOXC1 CD244 PJA2 CYSLTR2 IL6ST GABRG1 TIMD4 ABCA6 CDC25C CDK3 LPIN1 SNTN FAM228A
FBXL4 DPY19L1 KLB FERRY3 BBS12 ARL5B ARMC1 PPP3CB AP4B1 S100A12 HAPLN1 IQCB1 ZNF433 CDCA7L ALPK1 CHD2 TRABD2A GRK5 ZSCAN23 EFNB2 HIBCH SNX25 PACRG ZDHHC13 MT4
ZBTB8A FCRL4 WDR17 MAGEC3 DEFB127 MLIP CRYZL1 CMA1 MMD TEX9 PPP3CC DPF3 FASTKD3 MAP1LC3B2 SERINC3 CRY1 SERPINA6 CLDN18 GOLGA7B EPPIN RGS21 USP40 S100A10 ZNF75A IL37
ANKMY2 SMARCA2 CCDC148 RNF182 CD9 HDAC4 FLVCR2 TCAIM DNASE2B ANXA2 TLK1 GLYAT IL6R PIWIL1 SLFN12L RNF167 OTC RD3L VPS50 PDZD11 RECQL ZNF81 CHPF2 TEX26 ZPBP
PFN4 NR4A1 SCGB3A2 USP29 ABCA8 FILIP1 SLCO6A1 KRT82 DSC2 ITGAX SCGN S100PBP ADPRM IL27 NECAB2 IFIT1B OTOP3 LRRC66 KATNAL2 CPA3 IL18 SGIP1 AZIN1 TEX19 ANKRD44
DENND1C RNF180 LPAR3 NF1 ZNF202 ARL1 ADAMTS19 AKAP10 NHLRC3 ELMOD1 COMMD10 IL18R1 CLTA ZNF567 KRT13 SLC22A10 FAM3B PPP2R1B SUV39H2 SGO2 MYH1 LETM2 CEP19 PER3 CCDC73
CD300A CMTM4 PMP2 PLPP4 PRAME FBXO48 APOH NPY1R SLFN11 ICA1 MYNN PRR5L ANGPTL5 TAS2R5 DSG4 IL18RAP CYP4F12 FAM220A ZNF711 DCAF16 HOXC4 UGT1A5 KIF2B HDAC9 RLIG1
GRIK1 TEX101 FDCSP PANK1 RIOK3 ARL14EPL PPP2CB KLRC3 CD3E SGCG NPY ZNF570 ARRB2 LGR4 CALD1 LY6G6C GPATCH2L BIN2 PRLR ABCA5 TAS2R39 CTXN2 C2orf72 GML ACADSB
C6orf89 S100P RASA1 TXNDC16 TAS2R7 IL12A HIGD1C ARHGAP22 ZBBX ING4 KISS1 FAM111A METRN CLMP EBAG9 RAD52 APOF SSC5D DSC3 PKD2L2 CACNG6 TMIGD1 PDCL2 RSPO2 BBS10
SGK3 BAIAP2 PRELP SCN3A PEX3 TTLL6 TMOD1 FN3KRP DEF6 BTBD18 ZNF605 SLC39A12 CASKIN1 RSPH14 RUBCN RMDN3 NDEL1 TIGAR FYB2 C7orf33 COX7A2L C18orf54 SAXO2 GRB14 GBP7
MAPK11 VEPH1 NTS IRAG1 ZNF404 AIDA MLKL C12orf56 GUCA1B CALB1 SLFN12 FAM186A BDKRB2 CLEC6A NSD3 GSTA3 NSFL1C MPIG6B SHLD1 TBC1D5 ATP8A1 SPATA31G1 FAM120B PARP2 DZANK1
GALNT3 SHC3 PLCE1 TTLL7 UGT2B4 NPFFR2 FETUB ZNF99 LHFPL4 NREP MAMDC2 ZNF805 GPR183 CASP3 UGT2B17 CAMK2N1 MAST3 IFI44 DIP2B FLG2 A2ML1 ARMH1 HNRNPA3 MEIOB P2RX4
CLCA4 ATL3 MYF5 SMAP2 EPB41 CCSER2 DCANP1 RGS17 MOSPD1 HHATL NCOR1 SGPP2 DAP VCF1 HSPG2 IFITM5 TTC19 ANP32B ADGRL4 BRS3 APPL1 PCP4 LMX1A NEK2 KHDRBS3
NANOGNB ZBED11 HYKK CTSG BEND2 MAJIN MOB3B GPSM3 ACYP1 ZNF654 ACSM3 ZNF782 PAPPA C11orf52 AGR3 TMEM131L ATP5MJ MPO MIXL1 IPCEF1 CLN5 BNIP3 ATP11B DSEL CPAP
SMR3A TMTC2 SH3BGR CTNNA2 TMEM244 DLGAP5 DDRGK1 KDM7A ZNF837 CHRNA7 ZNF585A DEPDC7 IL1RAPL2 PXYLP1 CATSPERD ABCA9 RBFOX3 JAK2 GIMAP8 C2orf80 PCYT2 STX8 ZCCHC3 IL36B LYPLA2
FBXL3 PLEKHF2 BCLAF3 LSR TALDO1 ZNF555 KLHL27 PCGF5 LRRC52 MACROH2A1 APOB CLSTN2 ITGA1 CRX TTC17 BMP10 CCDC198 AKAP3 GCNT3 KANK4 ZNF212 PRXL2A NXPE4 PORCN PLXNB2
NFE2L2 ANP32A AMDHD1 SEC14L3 ZSCAN1 CD3D TYRP1 ICOS POU2F1 SULT1E1 LPCAT2 PPARA PRKACA RGS13 USP6NL GREB1 RARRES1 EPHA10 SERPINB10 SMIM14 CRYBA4 GALNS SARAF LRTM1 CDH10
GK2 BSX PARP4 DDX50 HOXD8 TNFSF12 RGS22 RFX3 KCNH8 IL21R DUS4L SLC37A2 ARL5A MPDZ BICRAL ZNF385D BMP5 VGLL3 UGDH GUCY2D MOXD1 SPIC ADAM12 RNASET2 ZNF341
DFFA ZNF429 SLC9A7 ARMCX4 LIN28B AP1G1 SRGAP3 CLPB ZNF714 SCARF1 ZNF891 KLRB1 ARV1 ZNF165 DLX3 TRIM31 CYSLTR1 ARPP19 GINM1 ZNF189 CFHR5 CTPS2 CIMIP2A GREM1 LSP1
DENND5B FAM227B ERAP2 CCRL2 GNB1 TMEM100 TSHZ2 MCF2L CCDC50 ZNF331 TLR6 KLF12 PON3 RAB3IP KPTN MISO1 CCR4 SLCO2A1 SESTD1 HBS1L GARIN3 GTF2I PSMF1 LBH COL25A1
HCAR1 PROKR2 ANKRD46 HIKESHI ZIC3 AP3S1 TNFRSF17 MYL7 RS1 MSX1 SNRK CAGE1 GOLGB1 FAM9A KCNA2 HEMGN JTB ZNF814 SNTA1 KIF26B TCP11L2 GOSR1 LONP2 TRPM6 SKOR2
C6orf52 ZNF91 SLC14A1 PEX13 SPG21 ZNF449 ALX1 CCNJ RFPL2 ECRG4 ZNF154 CCDC93 ABCA2 BDNF VN1R2 LMAN2L SLC6A4 SLC25A21 SAT2 CXCL9 TTLL9 ROCK2 TBC1D19 SGCD NME7
TSPAN3 ZNF879 TNIP3 TAS2R10 CD55 KIAA1210 CD44 UBE2B TIGD4 RELCH SAFB ADAMTS10 RASSF5 RDH12 PRELID2 ST3GAL6 ENTPD2 PTPRK PCIF1 C2orf76 RALGAPA2 HOMER1 BLCAP GALM TDRD6
UBE2D2 AAR2 MYO5A TTC29 IDI2 SIRAL1 PNPLA8 ABHD17B LYSMD1 HS3ST5 EGLN1 LPGAT1 NUDT14 GALNTL6 TUFT1 RAB14 COMMD6 KCTD1 GRAMD1B SANBR KNSTRN NUCKS1 ZNF180 TNFRSF8 LUZP1
CPB1 TRAFD1 TMEM178A AGBL3 FAM186B ZNF696 GLYR1 NAV3 GYPA HDC EFCAB11 TTC31 WFDC12 CUTC PPIP5K2 BCO2 OXR1 ARHGAP23 PDPR RBM44 AHSG RSAD2 RAB11A ZNF181 CES1
KCNA10 ZNF512 TCEAL1 TMX1 JHY BROX TEK PAM ZNF772 SLCO2B1 DRC1 TLE5 CAVIN1 GNPDA2 KCNJ13 ARL8B SETMAR FAM47B LECT2 ZBTB7B KCNJ15 TGFBR1 MAN1B1 CTNNAL1 SPOPL
ZNF454 SGK1 ZNF880 SRGN RUBCNL PIK3R3 MSI2 NRDC LIPF TMOD3 CEP290 HNF1B CHEK2 TIGD6 MTRR COMMD2 CDHR1 CCDC127 CHD9 MUC16 CCDC112 UGT2B15 PTPN1 AP2B1 ESYT1
IL13RA1 FCER1A CEP85 SOCS3 DYM TMEM106B ADGRE2 SOX30 IREB2 LEMD3 HDX PSG4 CAPZA3 LAD1 SERPINA11 TLX1 HMGB2 NTMT2 COX7B2 PIGW GPALPP1 PRIMPOL ST3GAL3 CRYGS ITSN1
UBE2D1 CROT SAT1 OLA1 SKAP2 QSER1 ZNF528 LEPROT CCL13 ZNF442 INHBB M6PR UVRAG SNX16 NSRP1 ILRUN OAS1 COP1 SMIM20 TYK2 ARHGAP44 AKNAD1 TARBP2 PLG F2R
GARIN6 LYRM2 SPRYD3 A1CF TMEM41B SRI BTBD7 NLRP2 DEFB113 PHYHIPL IFNW1 ADGRG3 MESD CCND3 SPNS1 RBM46 KIF27 NR2C1 THRAP3 TRIM29 PIK3C2A PROB1 ERI2 CTSV TULP3
MSRB3 HLA-DMB TPM2 H1-3 PRR3 LYPLAL1 LINGO3 SMO EBLN1 TMT1A PLS1 DYNLT1 SPMIP9 SERPINA1 CLVS1 TDP1 ZNF506 PEBP4 SMG8 PTCD2 CNBD2 NXPH4 BARHL2 STOM MKKS
MRPL30 EPYC USP45 SPANXN2 CAPNS2 ZCCHC4 ELOVL4 DENND1B ATF2 ZNF19 FAM120AOS EFCAB6 KRTAP17-1 GALE SLC26A7 NLRP14 UQCR11 CBY1 SERTAD3 NRG4 WFDC10A TAS2R8 IFIT3 ZNF600 PPT2
C22orf31 RHO CRP KCTD8 PCDH12 PCDHGA7 C3orf62 CPXCR1 ZNF736 TPM4 CEP164 TP53I3 TGIF1 PPP1R18 DOCK6 BABAM2 WDR59 CATSPERT OPALIN SETD1B IAH1 BOLL BHMT GOLT1B PEG3
WDFY1 MFF RASSF3 SFTPA1 HOXB4 UBE2E3 NPB MAST2 SNX6 AKAP4 SPINK13 ANAPC13 VTI1B PPTC7 GYG1 VAMP3 ABCB5 TRIM68 ASIP TMEM128 LITAF KRTAP5-9 BDKRB1 DIPK1A NONO
HHIP RAB3C ZNF669 TTPA TRAM1L1 IGFN1 ASNSD1 MREG HNRNPA2B1 CDKL3 GLOD4 CYB5D1 UBXN4 FZD3 PARVB DRICH1 HEATR6 SETD5 NXNL2 ARHGEF16 VPS26A UGGT2 PLA2G4C DNAJB6 ITGB3BP
EGR2 IFNLR1 IL21 EHF PIK3R4 PDZD4 NANP MPEG1 CC2D1B UGT3A2 IFNA5 TCP11L1 CDYL2 ZNF461 EZH2 BCL2L10 DHRS7C SCN11A FAAH2 ULK4 BLOC1S6 ARHGAP11A ZNF182 PCMTD1 PARD3
BET1 CDH18 DYNLT2 PLA2G7 WDR19 PLA2G4F ZNF562 STX2 ZBTB8B SPAG16 GUCY1A2 NMB MACF1 LBX1 TMEFF2 SALL3 EIF2A FZD7 MEST B3GNT2 MAPK6 EXTL1 COMMD1 KLHL24 ENTREP1
CHP2 CIMAP3 S100G FBXL5 NCOA2 BAG4 CDK14 IFRD1 FKBP3 FAM53C REV3L C12orf43 CPAMD8 SMURF2 SMIM3 CHD1L VANGL1 ARAP2 TIPE3 DTX3 TMEM132B EIF4G3 IRGC SPAG5 ZNF613
TRNAU1AP SLC6A5 SSX1 MRO SERPINB8 COG2 PJVK RRAGC TMEM184C DEFB124 CD200R1L ZMYM1 PPP1R17 ARMCX6 AZI2 CLTRN ACVR1B LAMTOR1 BRWD1 SCCPDH PRKCSH DOCK5 MCEMP1 KLRD1 ACKR4
C8orf76 SLC25A18 ADA2 KDM1A HTRA2 KRT4 CLEC2D ASXL1 APOBEC3C CWF19L1 HTR4 MMP10 AFDN CHD5 PDK4 BMP7 IFTAP KCNAB1 FAM91A1 QNG1 H1-2 IFT70B PKDREJ PTPRM SLC3A1
COLGALT1 NPEPPS HLF UXS1 ADRA2C TSHB PARP6 UBE2V1 CEP55 NRL MGAT5B PLK5 CCNB2 MNX1 SCN2A ASCC1 FOSB SLC35G3 TRIM60 CIROZ FBXO43 GOT2 NAGPA ZNF551 EFCAB14
GZF1 PIGF NEK5 SPINK14 PUS10 VLDLR PPP1R15A TENT2 PRR32 METTL21A ZDHHC18 PMCH CST4 FAM170A B4GALNT2
